Disease: granulomatous disease, chronic, X-linked
Species: Homo sapiens
Database: GenCC gene-disease validity submissions
Identifier: MONDO:0010600

Genes (1):
- CYBB (cytochrome b-245 beta chain): definitive (x-linked, Ambry Genetics); strong (x-linked, Labcorp Genetics (formerly Invitae)) PMID:1719419 PMID:2221966; definitive (x-linked, G2P) PMID:1710153 PMID:2556453; definitive (x-linked recessive, Natera)
